microRNA set: spindle pole centrosome
Species: Homo sapiens
Database: miEAA, miRPathDB GO Cellular component mature

microRNAs (3):
hsa-miR-100-5p, hsa-miR-524-5p, hsa-miR-7112-5p
